# PMC5728719-elife-28415-fig2-data1.xlsx-13 Front V 15 Leader DE Dn txt-Name

Organism: Homo sapiens
Source: Enrichr library Rummagene signatures
Set type: gene sets mined from supplementary tables of open-access papers
Resource: https://rummagene.com/

Labelled down (113):
ENO2, SYT4, FBLN7, ADRA1B, MARVELD3, ADCY7, PRKAA2, GRIN2B, SLCO4A1, GPM6A, FAM3D, NYAP2, NFATC2, ATP7B, TAGLN3, CYTH4, ERBB4, AMIGO3, KIT, AGT, B3GNT4, CALHM5, TLX2, NEUROD1, NME1,
SNCA, CFAP70, TG, MFAP3L, CHMP4C, ACSL5, FMOD, ZPLD1, SYT8, PPM1J, KIF6, NTN1, SDHC, BCO2, RHBDL1, SSTR2, SAMSN1, PHC3, RGS8, CRYBA4, CNTN1, TOGARAM2, GRB7, CDH12, WSCD2,
RBM44, DOCK8, TAT, PRDM12, PPP2R2C, NKX2-8, BPIFB3, DSCAM, SNAP91, BLK, FAH, FGL1, IL20RA, AMPH, GABRA4, LRRC52, ENTPD3, CAV1, MKX, FGF8, SACK1F, CLPB, ST18, PTX3, STEAP3,
AK9, RAD21L1, MDGA2, WDR17, SYTL3, MMRN1, ADGB, CASQ2, TMEM255B, MYO3B, HPX, LRRC17, GSC, PLS1, CCNA1, SYNDIG1, SSTR3, XK, AKAP14, ZBTB20, CEP126, GPR139, KLHDC7A, FAM3B, FAM81A,
SUSD3, RUSC2, SCGN, KERA, HRH3, KCNF1, LRRN3, SHH, NOL4, NMUR1, ANKFN1, SLC12A5, PSD2

Study: PMC5728719
